Organism: Homo sapiens
Source: Harmonizome dataset GeneRIF Biological Term Annotations
Set type: biological term
Association: gene-biological term associations from literature-supported statements describing functions of genes
Measurement: association by literature curation

Genes (77):
ACE, ACE2, ACTN3, ADIPOQ, ADORA2A, ADRB3, AGT, AGTR1, AMPD1, APOE, BDKRB2, CILP, CKBE, CKM, CNSN, CNTF, COMP, CRP, CTF1, CXCL8, DLK1, EPAS1, EPO, FTO, GABPA,
GH1, GHRL, GNB3, HAMP, HIF1A, IGF1, IGFBP1, IL10, IL1B, IL1RN, IL36RN, IL6, KITLG, LEP, LEPQTL1, LEPR, LIF, MAPT, MBL2, MTERF1, MTHFR, NDUFV2, NFE2L2, NOS3, NPPB,
NPY, OXT, PON1, PPARA, PPARD, PPARG, PPARGC1A, PPARGC1B, PPP3CA, PPP3CB, PPP3R1, PROC, PYY, RETN, RLN2, SCGB1A1, SLC6A4, SOD2, SOST, TFAM, TFRC, TNF, TNNI3, TNNT2, UCP2,
VCAM1, VEGFA

Gene list: athletes
